# trichotillomania

Organism: Xenopus laevis
Source: Alliance of Genome Resources disease annotations
Evidence codes: IEA electronic annotation

An impulse control disorder that involves the uncontrollable plucking of ones hair.

Associated genes (2):
- slitrk1.S (SLIT and NTRK like family member 1 S homeolog): implicated via orthology, IEA based on SLITRK1 (Hsa)
- slitrk1.L (SLIT and NTRK like family member 1 L homeolog): implicated via orthology, IEA based on SLITRK1 (Hsa)

Identifier: DOID:0050587
Synonyms: trichotillomanias; TTM
Parent terms: is a impulse control disorder
